ZNF777 (zinc finger protein 777)
Homo sapiens, ChEA3, GTEx co-expression library

Content: the 300 genes whose expression follows the factor's most closely across GTEx samples

Co-expressed genes (300):
PRCC, UBOX5, ZBTB45, THAP11, CACTIN, TIMM29, ZNF16, GPATCH3, WDR74, MRPL9, POP7, MAP2K7, RNF25, ZNF526, ALKBH3, SRRD, GPKOW, ZNF408, RPTOR, KAT5, IRF2BP1, TAF3, BRF2, PEX39, TIGD5,
YJU2, RPUSD2, ZNF865, ZSCAN21, ZNF703, GPATCH1, PINX1, LRRC47, PTCD1, CTU2, UBIAD1, ZNF416, UQCC4, USP39, ZNF668, DDX49, ABRAXAS2, HOXC10, VPS72, ZNF324B, ZNF584, CHERP, KBTBD4, RBM42, MED27,
INTS15, NUFIP1, HOXC-AS1, NR2C2AP, ALKBH1, TMEM11, DDX19A, GNB1L, STUB1, MCPH1, TMEM203, SMG1P5, KAT14, AMBRA1, TRIM52-AS1, FOXJ2, SRP68, ZNF48, ZNF134, INTS5, NGDN, HOXC9, ZNF71, PSMD3, ZNF747,
LENG1, ZNF425, TOX4, CTDNEP1, CLIP1, ZNF282, AP4E1, AKT1S1, RAD23A, SCAF1, TAF6L, SART1, EIF3C, CDYL, CTCF, ZNF142, SMG1P3, PRPF31, RPRD2, RPAP1, ATG101, BICRA, CDKAL1, ZNF174, OGFOD1,
MAP2K5, MED6, TERF2, EPS15L1, KANSL2, TYW2, MRM3, CBLL1, DDX28, KEAP1, PCIF1, WDR70, ZNF778, ALKBH4, EXOSC6, NCBP2AS2, WHAMM, WDR25, RRS1, MEF2D, EXOSC5, ZNF79, ALKBH2, TBC1D17, ZNRD2,
ZBTB24, AFG2B, AXIN1, ZNF446, GMEB1, KLHL21, TANGO6, KPNA1, DDX54, RNPS1, TUBA4A, PIGC, INO80, TOLLIP-DT, PSMD7, ABCF2, ELP3, PDCD2L, EN1, ZNF407, TSSC4, ABCF1, AIRIM, FBXO42, NAF1,
BOLA1, LSM10, PDCL3, MIF4GD, GRWD1, REXO4, ADRM1, EIF1AD, NOP14, TGFBRAP1, BRD4, DHX37, CDK5RAP1, FANCE, FHL3, MID2, DCAF4, BYSL, EXOC4, COA7, SLC25A26, GET4, VPS4A, RPA1, PRPF6,
FAM89B, RP9, ZNF414, NRDE2, HOXA7, SMU1, LINC00863, TFIP11, ZNF579, FOXN3, ILKAP, ZRANB1, MAZ, TADA2B, ZSCAN22, KTN1-AS1, ZNF786, SNW1, UBAC1, POLR3E, ALKBH8, ESS2, TBX15, ADCK2, ZW10,
MRPS18A, POLE3, ANKRD16, PHF20, THAP3, UTP11, TWNK, SNX15, TFAP4, BORCS6, ZNF554, POLR2C, ALG1L1P, RNF123, NRF1, RAF1, TBC1D25, ZNF7, PET117, EXOSC7, UBXN1, TAF6, ZNF398, MOB2, DHX29,
PTPN14, NEDD4, BCAS3, DYNC1LI1, ZNF696, ZSCAN25, TSR1, ZNF649, RBBP5, ADPRM, CHMP6, INKA1, UBL7, RRP9, PRKRA, NHLRC1, PREP, CRNKL1, USP38, THAP4, C15orf61, AGO2, TRIM62, SUPV3L1, SNHG21,
NFATC3, ZNF623, PDAP1, NFIC, GEMIN5, NFIX, PRPF18, LINC01956, KPNA6, MINCR, PLAA, TIMM22, AIMP2, METTL16, SGF29, NOP9, NR1H2, TYW1, TRMT6, RBM34, FEM1A, ZFYVE1, ZNF324, C11orf68, NOC2L,
ZNF383, RAMAC, HOXC11, DHPS, MBLAC1, P2RY11, MEMO1, FARS2, RRP36, PARG, TIMM44, NAA30, ZNF500, AAR2, CIART, NSUN5, HOXC-AS2, SURF6, ZNF317, HOXA10-AS, EEFSEC, TCOF1, TOM1, FBXO28, MUL1
